Organism: Homo sapiens
Source: miEAA, NPInter mature

microRNAs (117):
hsa-miR-516b-3p hsa-miR-519c-3p hsa-miR-1295a hsa-miR-890 hsa-miR-555 hsa-miR-216b-5p hsa-miR-92a-2-5p hsa-miR-581 hsa-miR-604 hsa-miR-3074-3p hsa-miR-613 hsa-miR-185-3p hsa-miR-150-3p hsa-miR-30c-1-3p hsa-miR-518c-3p hsa-miR-1299 hsa-miR-135a-5p hsa-miR-30b-3p hsa-miR-548h-5p hsa-miR-30d-3p hsa-miR-1258 hsa-miR-655-3p hsa-miR-526a-5p hsa-miR-1244 hsa-miR-487a-3p
hsa-miR-1972 hsa-miR-548i hsa-miR-548j-5p hsa-miR-583 hsa-miR-3123 hsa-miR-4325 hsa-miR-30e-3p hsa-miR-4302 hsa-miR-1207-3p hsa-miR-1229-3p hsa-miR-647 hsa-miR-649 hsa-miR-22-3p hsa-miR-548a-5p hsa-miR-606 hsa-miR-519b-3p hsa-miR-548g-3p hsa-miR-323a-3p hsa-miR-29a-3p hsa-miR-605-5p hsa-miR-518d-3p hsa-miR-548c-3p hsa-miR-586 hsa-miR-154-3p hsa-miR-196b-3p
hsa-miR-203a-3p hsa-miR-374a-3p hsa-miR-206 hsa-miR-448 hsa-miR-516a-3p hsa-miR-559 hsa-miR-15a-3p hsa-miR-548n hsa-miR-1-3p hsa-miR-2276-3p hsa-miR-511-5p hsa-miR-4257 hsa-miR-942-5p hsa-miR-548b-3p hsa-miR-302b-3p hsa-miR-135b-3p hsa-miR-4275 hsa-miR-522-3p hsa-miR-302d-3p hsa-miR-578 hsa-miR-493-3p hsa-miR-1287-5p hsa-miR-548w hsa-miR-651-5p hsa-miR-607
hsa-miR-196a-3p hsa-miR-144-3p hsa-miR-519a-3p hsa-miR-200b-3p hsa-miR-217-5p hsa-miR-1252-5p hsa-miR-330-3p hsa-miR-1306-3p hsa-miR-1236-3p hsa-miR-545-3p hsa-miR-548d-3p hsa-miR-3187-3p hsa-miR-194-3p hsa-miR-518f-3p hsa-miR-609 hsa-miR-548k hsa-miR-520c-3p hsa-miR-523-3p hsa-miR-302c-3p hsa-miR-30a-3p hsa-miR-200a-3p hsa-miR-98-5p hsa-miR-324-3p hsa-miR-2054 hsa-miR-485-3p
hsa-miR-1257 hsa-miR-338-3p hsa-miR-518e-3p hsa-miR-548t-5p hsa-miR-142-3p hsa-miR-3126-3p hsa-miR-433-3p hsa-miR-20a-3p hsa-miR-548m hsa-miR-3151-5p hsa-miR-4327 hsa-miR-326 hsa-miR-548l hsa-miR-3140-3p hsa-miR-1264 hsa-miR-20b-3p hsa-miR-374b-3p

microRNA set: SH3BGRL
